Gene set: Kaposi Sarcoma
Species: Homo sapiens
Database: Enrichr library MAGMA Drugs and Diseases
Set type: genes mapped to variants associated with a trait
Resource: https://github.com/nybell/drugsets/tree/main/DATA/GENESETS

Genes (35):
PTHLH, TUBB6, CSF2, TBXA2R, TUBB, TUBE1, TUBA1A, GSTM1, TUBB3, NR1I2, TUBB2B, TUBA1B, GMNN, TUBA3E, ABCB1, JUN, TUBB4B, TUBA1C, TUBG1, ABCB4, CGA, TUBD1, TUBA4A, MMP2, TUBB1,
TUBB2A, CYP3A4, TRH, NF1, CDKN1A, TUBA3D, KLK3, TUBA3C, TUBB8, TUBB4A
